# NEK3 (NIMA related kinase 3)

Organism: Homo sapiens
Source: KEA3, STRING library
Content: functional partners from STRING

Associated proteins (324):
MOS, CALM2, EDAR, VAV1, RCBTB1, NEK1, PSKH2, SETDB2, HACD1, GGA2, ACOT11, CCT5, EEA1, KPNA3, PRLR, PHKG1, MOGAT2, PRKACG, ODAD2, ARMC3, PCTP, LCMT2, TUBB6, AP3B1, MCM4,
HERC2, PRKX, TSSK1B, EBPL, AFAP1L1, STK32A, CDK18, PRKAB1, CKAP2, CROCC, DAPK3, STARD8, NEK9, HRAS, STK24, CHEK1, MASTL, CAMK1G, GMIP, SLC2A9, CTNNB1, HIPK4, A1BG-AS1, IRAK4, PAN2,
OXSR1, RCC1L, OR7E24, PDPK1, GSK3B, PTPRE, OSGIN1, CERT1, RCBTB2, HDAC6, EPHA6, OR11G2, PDIK1L, MAP2K5, CEMIP2, KCNRG, ACER1, MAPK1, CDK4, PSMD1, EXOSC10, NEK4, HERC6, CAMK1, EXOC5,
PSKH1, MEGF9, MYSM1, NIBAN1, NME1-NME2, FYN, PDE1C, RPS6KB1, ARL11, HECTD4, SGK2, KDM7A, NUAK1, STK38L, AKT1, AOAH, CDK2, CDK16, EML4, IBTK, AURKC, MAPK9, TMEM182, CTTN, RUBCN,
ATP6V1B2, MAP2K4, DHRS12, STK4, MAPK10, ITGA9, MCM5, MINPP1, CDK13, CDK3, MAP3K8, SERGEF, CSN2, MAPK4, RIPK3, KDM8, PTPRZ1, WASF3, MAPK7, DAPK2, ASTE1, NEK10, RAC3, NTRK3, RCC2,
LCE1E, NEK11, NBEA, ATP6V1D, DAW1, VAV2, RCCD1, NEK6, CEP250, RPGR, SLC22A9, VRK1, DRC8, AURKA, CILK1, STK17B, SSRP1, TRIM47, DLEU7, AUTS2, PIM3, LARP6, CNGA3, SGK3, SMC2,
ABTB2, RARS1, ZNF680, USF3, CDK17, STARD10, PRKAB2, STK25, GRB2, STARD13, MAP2K3, MAPKAPK3, PIM2, NEK7, SRC, RCC1, KLF7, CDK7, ZBTB24, SNRPB2, FREM1, PHF11, FGL1, CCNA1, CACNA1H,
ALPK2, DGKD, MAPK14, CSNK1G3, PAK3, ATP6V1C1, MAP3K7CL, AAK1, LRRN1, MAML3, RNASEH2B, PAK2, CCPG1, TSPAN12, LRCH4, PHKG2, ST3GAL1, STARD5, DISP3, SLC22A24, TSSK4, DNAJC6, SPRYD7, CPAP, MYLK4,
CHEK2, ADGRG4, PANK4, PRKAA2, NRBP2, SUPT16H, CDKL1, TSSK6, CNTLN, MAP2K1, UBFD1, MAPK8, MAPK12, TRPM6, ACAP3, NUAK2, MCM6, VPS25, DDX6, CDKL4, DNAAF2, PDK2, PSMC4, MARK2, LRRC45,
STKLD1, VIPR1, PLCXD1, PKMYT1, BICD2, ZNF146, TNFSF8, CCNG2, STK32C, PSMC6, COPB1, ZNF738, OLFML2A, CCDC178, MAPK13, ZZEF1, NME1, PRM2, TACR1, DLC1, PRL, TNK1, MAP2K6, FLNA, ADK,
RAC2, PAK1IP1, KRT78, PSMC2, PSMG2, STK26, SPART, TPTE, PRKAG3, GGA1, PRKACA, ABT1, CDKL2, STK38, TNK2, PTEN, CAB39L, DYRK3, RPS6KB2, ATP6V1B1, DOCK3, SFN, ACSBG2, PKN3, LAP3,
NFAM1, NME2, NEK2, ATP8A2, GAS2, MCM3, MAPK6, ITPKB, GAK, MAPK15, ALS2, NEK8, F2RL1, HERC1, CAMK2G, CDC16, RSPH14, MAP2K2, TEN1-CDK3, TPK1, VSIG4, CPNE2, MICALL1, STARD3, EXOC7,
TNS1, RAD54B, MAPK11, CSNK2B, CDK9, CDC42, PSMC5, MICAL2, SCUBE1, ACOT12, TMX2, TMEM176B, EHD3, CDC25B, PRKAA1, AURKB, NIM1K, PAK1, EHD2, STK3, MAPK3, STON2, TMEFF2, PNCK
